# flavin adenine dinucleotide binding

Organism: Pseudomonas aeruginosa PAO1
Source: Gene Ontology annotations
Aspect: molecular function
Evidence codes: IBA biological aspect of ancestor; IDA direct assay; IEA electronic annotation; ISS sequence or structural similarity

Binding to FAD, flavin-adenine dinucleotide, the coenzyme or the prosthetic group of various flavoprotein oxidoreductase enzymes, in either the oxidized form, FAD, or the reduced form, FADH2.

Genes annotated directly (5):
- hpaC (4-hydroxyphenylacetate 3-monooxygenase small subunit): enables, IDA PMID:20000468
- PA5349 (rubredoxin reductase): enables, IDA PMID:17636129
- hpaA (4-hydroxyphenylacetate 3-monooxygenase large subunit): enables, IDA PMID:20000468; IEA
- pobA (4-hydroxybenzoate 3-monooxygenase): enables, IDA PMID:15924424; IDA PMID:7939628; IEA
- gidA (tRNA uridine 5-carboxymethylaminomethyl modification protein GidA): enables, IEA; ISS PMID:17062623

Genes annotated directly: enables, IEA (63):
- ahpF (alkyl hydroperoxide reductase)
- betA (choline dehydrogenase)
- glcD (glycolate oxidase subunit GlcD)
- glcE (glycolate oxidase FAD binding subunit)
- gor (glutathione reductase)
- liuA (isovaleryl-CoA dehydrogenase)
- nirB (assimilatory nitrite reductase large subunit)
- PA0317 (hypothetical protein)
- PA0364 (oxidoreductase)
- PA0506 (acyl-CoA dehydrogenase)
- PA0507 (acyl-CoA dehydrogenase)
- PA0508 (acyl-CoA dehydrogenase)
- PA0746 (acyl-CoA dehydrogenase)
- PA0879 (acyl-CoA dehydrogenase)
- PA1020 (acyl-CoA dehydrogenase)
- PA1022 (acyl-CoA dehydrogenase)
- PA1208 (hypothetical protein)
- PA1284 (acyl-CoA dehydrogenase)
- PA1331 (hypothetical protein)
- PA1416 (hypothetical protein)
- PA1535 (acyl-CoA dehydrogenase)
- PA1538 (flavin-containing monooxygenase)
- PA1631 (acyl-CoA dehydrogenase)
- PA1932 (hydroxylase molybdopterin-containing subunit)
- PA2097 (flavin-binding monooxygenase)
- PA2124 (dehydrogenase)
- PA2265 (gluconate dehydrogenase)
- PA2324 (hypothetical protein)
- PA2325 (hypothetical protein)
- PA2330 (hypothetical protein)
- PA2346 (hypothetical protein)
- PA2347 (hypothetical protein)
- PA2355 (FMNH2-dependent monooxygenase)
- PA2550 (acyl-CoA dehydrogenase)
- PA2552 (acyl-CoA dehydrogenase)
- PA2597 (hypothetical protein)
- PA2795 (tRNA-dihydrouridine synthase A)
- PA2815 (acyl-CoA dehydrogenase)
- PA3026 (hypothetical protein)
- PA3129 (tRNA-dihydrouridine synthase C)
- PA3456 (tRNA 5-methylaminomethyl-2-thiouridine biosynthesis bifunctional protein MnmC)
- PA3710 (GMC-type oxidoreductase)
- PA3748 (hypothetical protein)
- PA3939 (hypothetical protein)
- PA3983 (hypothetical protein)
- PA4100 (dehydrogenase)
- PA4140 (hypothetical protein)
- PA4199 (acyl-CoA dehydrogenase)
- PA4548 (D-amino acid oxidase)
- PA4657 (hypothetical protein)
- PA4852 (hypothetical protein)
- PA4979 (acyl-CoA dehydrogenase)
- PA4994 (acyl-CoA dehydrogenase)
- PA4995 (acyl-CoA dehydrogenase)
- PA5020 (acyl-CoA dehydrogenase)
- PA5021 (sodium/hydrogen antiporter)
- PA5187 (acyl-CoA dehydrogenase)
- PA5221 (2-octaprenyl-3-methyl-6-methoxy-1,4-benzoquinol hydroxylase)
- PA5327 (oxidoreductase)
- PA5362 (hypothetical protein)
- sdhA (succinate dehydrogenase flavoprotein subunit)
- ubiH (2-octaprenyl-6-methoxyphenyl hydroxylase)
- xdhA (xanthine dehydrogenase)

Genes annotated directly: enables, IBA (11):
- aruI (hypothetical protein)
- gcl (glyoxylate carboligase)
- mdlC (benzoylformate decarboxylase)
- PA0545 (hypothetical protein)
- PA1417 (hypothetical protein)
- PA2035 (thiamine pyrophosphate protein)
- PA3506 (hypothetical protein)
- PA4180 (acetolactate synthase)
- PA4513 (oxidoreductase)
- PA5393 (hypothetical protein)
- sth (soluble pyridine nucleotide transhydrogenase)

Genes annotated directly: enables, IEA; IBA (12):
atuD, etfA, gcdH, ilvI, lpd3, lpdG, lpdV, murB, PA1187, PA4435, PA4772, PA5400

Further genes annotated to more specific terms (10):
PA4991, pqsL, phr, phzS, PA3328, metF, PA2345, pqsH, PA2033, fhp

Identifier: GO:0050660
Synonyms: FAD or FADH2 binding; flavine-adenine dinucleotide binding
Parent terms: is a nucleotide binding; is a anion binding
Child terms with annotated genes: FAD binding (25)
